presynaptic cytosol (GO:0099523)
Rattus norvegicus, miEAA, GO Annotations indirect mature

microRNAs (2):
- rno-miR-290
- rno-miR-17-5p
